# protein localization to mitochondrion

Organism: Saccharomyces cerevisiae S288C
Source: Gene Ontology annotations
Aspect: biological process
Evidence codes: IBA biological aspect of ancestor; IDA direct assay; IEA electronic annotation; IGI genetic interaction; IMP mutant phenotype; IPI physical interaction

A process in which a protein is transported to, or maintained in, a location within the mitochondrion.

Genes annotated directly (19):
- COR1 (ubiquinol--cytochrome-c reductase subunit COR1): involved in, IBA
- TOM70 (protein channel TOM70): involved in, IGI with TOM71 PMID:18007655; IEA
- IMP1 (endopeptidase catalytic subunit IMP1): involved in, IDA PMID:1991446; IBA
- SSA1 (Hsp70 family ATPase SSA1): involved in, IMP (has input ATP2) PMID:8754838
- STI1 (Hsp90 cochaperone STI1): involved in, IMP PMID:27412066
- YDJ1 (type I HSP40 co-chaperone YDJ1): involved in, IMP PMID:1729605; IEA
- MCP1 (Mcp1p): involved in, IMP (has input VPS13) PMID:28864540; IMP (has input VPS13) PMID:30018089
- TOM71 (protein channel TOM71): involved in, IGI with TOM70 PMID:18007655; IMP PMID:18007655; IEA
- TOM5 (Tom5p): involved in, IMP PMID:9217162; IBA
- EMA19 (Ema19p): acts upstream of or within, IMP (occurs in endoplasmic reticulum) PMID:30213914; IMP PMID:33596095
- DJP1 (Djp1p): acts upstream of or within, IMP (occurs in extrinsic component of endoplasmic reticulum membrane; has input OXA1) PMID:30213914
- MAS1 (mitochondrial processing peptidase): involved in, IDA PMID:2007593; IBA
- HSP82 (Hsp90 family chaperone HSP82): involved in, IPI with TOM70 PMID:12526792
- OM14 (Om14p): involved in, IMP PMID:25487825; IBA
- MAS2 (mitochondrial-processing protease subunit alpha): involved in, IDA PMID:2007593; IBA
- IMP2 (endopeptidase catalytic subunit): involved in, IMP PMID:8266095; IEA; IBA
- XDJ1 (Xdj1p): involved in, IEA
- MSP1 (protein-degrading AAA family ATPase MSP1): involved in, IMP PMID:8226973
- ECM10 (Hsp70 family ATPase ECM10): involved in, IDA PMID:11150530

Complexes and other annotated entities (1):
- Mitochondrial processing peptidase complex: involved in, IDA PMID:2007593

Further genes annotated to more specific terms (41):
- PNT1 (Pnt1p)
- TOM40 (TOM complex pore protein TOM40)
- COX18 (membrane insertase COX18)
- MDM38 (ribosome-binding protein MDM38)
- SAM50 (SAM complex subunit SAM50)
- OXA1 (membrane insertase OXA1)
- YLH47 (Ylh47p)
- SAM37 (SAM complex subunit SAM37)
- MDJ2 (Mdj2p)
- TOM7 (Tom7p)
- MDM10 (Mdm10p)
- TOM20 (TOM complex receptor protein TOM20)
- PAM17 (Pam17p)
- MMM1 (ERMES complex subunit MMM1)
- TIM10 (protein transporter TIM10)
- YME1 (i-AAA protease YME1)
- SAM35 (SAM complex subunit SAM35)
- MSS2 (Mss2p)
- MIM1 (Mim1p)
- TIM17 (protein transporter TIM17)
- ACL4 (Acl4p)
- MRX15 (Mrx15p)
- TIM23 (protein transporter TIM23)
- TIM50 (protein translocase subunit TIM50)
- AFG3 (AAA family ATPase AFG3)
- TIM44 (protein translocase subunit TIM44)
- TIM21 (Tim21p)
- MBA1 (Mba1p)
- MGE1 (mitochondrial nucleotide exchange factor MGE1)
- SSC1 (Hsp70 family ATPase SSC1)
- TOM22 (Tom22p)
- TIM9 (protein transporter TIM9)
- MGR2 (Mgr2p)
- MDM12 (ERMES complex subunit MDM12)
- ZIM17 (Zim17p)
- PAM16 (import motor complex subunit PAM16)
- PAM18 (Pam18p)
- MIM2 (Mim2p)
- TOM6 (Tom6p)
- MCX1 (Mcx1p)
- BCS1 (bifunctional AAA family ATPase chaperone/translocase BCS1)

Identifier: GO:0070585
Synonyms: protein localisation in mitochondrion; protein localization in mitochondrion
Parent terms: is a protein localization to organelle
Child terms with annotated genes: protein import into mitochondrial matrix (28); protein insertion into mitochondrial membrane (27); beta barrel protein insertion into mitochondrial outer membrane (2)
